# Apoptotic cleavage of cellular proteins

Organism: Rattus norvegicus
Source: Reactome, Enrichment Map gene sets
Note: members projected from human orthologs

Genes (38):
- Acin1 (apoptotic chromatin condensation inducer 1)
- Add1 (adducin 1)
- Apc (APC regulator of WNT signaling pathway)
- Bcap31 (B-cell receptor-associated protein 31)
- Birc2 (baculoviral IAP repeat-containing 2)
- Bmx (BMX non-receptor tyrosine kinase)
- Casp3 (caspase 3)
- Casp6 (caspase 6)
- Casp7 (caspase 7)
- Casp8 (caspase 8)
- Cdh1 (cadherin 1)
- Clspn (claspin)
- Ctnnb1 (catenin beta 1)
- Dsg1 (desmoglein 1)
- Dsg2 (desmoglein 2)
- Dsg3 (desmoglein 3)
- Dsp (desmoplakin)
- Fnta (farnesyltransferase, CAAX box, subunit alpha)
- Gas2 (growth arrest-specific 2)
- Gsn (gelsolin)
- Lmna (lamin A/C)
- Lmnb1 (lamin B1)
- Mapt (microtubule-associated protein tau)
- Ocln (occludin)
- Pkp1 (plakophilin 1)
- Plec (plectin)
- Prkcd (protein kinase C, delta)
- Prkcq (protein kinase C, theta)
- Ptk2 (protein tyrosine kinase 2)
- Rock1 (Rho-associated coiled-coil containing protein kinase 1)
- Satb1 (SATB homeobox 1)
- Sorbs2 (sorbin and SH3 domain containing 2)
- Sptan1 (spectrin, alpha, non-erythrocytic 1)
- Stk24 (serine/threonine kinase 24)
- Stk26 (serine/threonine kinase 26)
- Tjp1 (tight junction protein 1)
- Tjp2 (tight junction protein 2)
- Vim (vimentin)

Identifier: 10185079
